microRNA set: CDKAL1
Species: Homo sapiens
Database: miEAA, NPInter mature

microRNAs (17):
- hsa-miR-1200
- hsa-miR-1207-3p
- hsa-miR-1243
- hsa-miR-1299
- hsa-miR-218-1-3p
- hsa-miR-29a-3p
- hsa-miR-29b-2-5p
- hsa-miR-29c-3p
- hsa-miR-3065-3p
- hsa-miR-378a-3p
- hsa-miR-378c
- hsa-miR-4257
- hsa-miR-4263
- hsa-miR-512-3p
- hsa-miR-767-3p
- hsa-miR-92a-1-5p
- hsa-miR-92a-2-5p
